Trigeminal Neuralgia, Idiopathic
Homo sapiens, DisGeNET, all sources

UMLS: C0393786
Class: Disease or Syndrome

Score 0.3 or more (12):
- GFAP (glial fibrillary acidic protein)
- AIF1 (allograft inflammatory factor 1)
- CALCA (calcitonin related polypeptide alpha)
- FOS (Fos proto-oncogene, AP-1 transcription factor subunit)
- GRIN1 (glutamate ionotropic receptor NMDA type subunit 1)
- IL1B (interleukin 1 beta)
- PRKCG (protein kinase C gamma)
- MAPK1 (mitogen-activated protein kinase 1)
- MAPK3 (mitogen-activated protein kinase 3)
- MAPK8 (mitogen-activated protein kinase 8)
- MAPK9 (mitogen-activated protein kinase 9)
- TNF (tumor necrosis factor)
